Organism: Rattus norvegicus
Source: Gene Ontology annotations
Aspect: biological process
Evidence codes: IEA electronic annotation; ISO sequence orthology; ISS sequence or structural similarity

Genes annotated directly (4):
- Slc16a10 (solute carrier family 16 member 10): involved in, IEA
- Slc3a2 (solute carrier family 3 member 2): involved in, ISO
- Slc7a5 (solute carrier family 7 member 5): involved in, IEA; ISO
- Slco3a1 (solute carrier organic anion transporter family, member 3a1): involved in, ISS; ISO

GO term: tyrosine transport
The directed movement of tyrosine, 2-amino-3-(4-hydroxyphenyl)propanoic acid, into, out of or within a cell, or between cells, by means of some agent such as a transporter or pore.
Identifier: GO:0015828
Parent terms: is a aromatic amino acid transport; is a L-amino acid transport
